Organism: Saccharomyces cerevisiae S288C
Source: Gene Ontology annotations
Aspect: biological process
Evidence codes: IBA biological aspect of ancestor; IDA direct assay; IEA electronic annotation; IMP mutant phenotype

Genes annotated directly (6):
- PEX4 (E2 ubiquitin-protein ligase peroxin 4): involved in, IDA PMID:17452527
- DMA1 (ubiquitin-conjugating protein DMA1): involved in, IDA PMID:18202552; IEA
- IPA1 (putative polyadenylation protein): involved in, IBA
- DMA2 (ubiquitin-conjugating protein DMA2): involved in, IDA PMID:18202552; IEA
- HRD1 (E3 ubiquitin-protein ligase HRD1): involved in, IDA PMID:27321670; IDA PMID:31713515
- CDC34 (SCF E2 ubiquitin-protein ligase catalytic subunit CDC34): involved in, IDA PMID:8383676; IMP PMID:8383676

GO term: protein autoubiquitination
The ubiquitination by a protein of one or more of its own amino acid residues, or residues on an identical protein. Ubiquitination occurs on the lysine residue by formation of an isopeptide crosslink.
Identifier: GO:0051865
Synonyms: protein auto-ubiquitination; protein auto-ubiquitinylation; protein autoubiquitinylation; protein self-ubiquitination; protein self-ubiquitinylation
Parent terms: is a protein ubiquitination
